Gene list: aspirin, dipyridamole drug combination
Species: Homo sapiens
Database: Harmonizome dataset CTD Gene-Chemical Interactions
Link: http://ctdbase.org/detail.go?type=chem&acc=C047634
Set type: chemical
Association: gene-chemical associations by manual literature curation
Measurement: association by literature curation

Genes (9):
CD165 CD36 CD40LG CD63 F2R ITGA2B ITGB3 PECAM1 SELP
